Organism: Schizosaccharomyces pombe
Source: Gene Ontology annotations
Aspect: biological process
Evidence codes: IBA biological aspect of ancestor; IEA electronic annotation; ISO sequence orthology; ISS sequence or structural similarity

Genes annotated directly (10):
- pex7 (peroxin-7): involved in, IEA; IBA
- pex6 (peroxin-6): involved in, IBA
- pas4 (peroxin pas4): involved in, IEA; IBA
- SPOM_SPBC3E7.11C (DNAJ domain-containing protein type Caj1/Djp1): involved in, ISO
- pex12 (ubiquitin-protein ligase E3): involved in, IEA
- pex1 (AAA family ATPase Pex1): involved in, IBA
- ubc16 (ubiquitin conjugating enzyme Ubc16): involved in, ISO
- pex8 (protein Pex8): involved in, ISO
- pex16: involved in, ISS
- SPOM_SPAC4H3.01 (DNAJ domain-containing protein type Caj1/Djp1): involved in, IBA

Further genes annotated to more specific terms (5):
pex13, pex14, pex5, SPOM_SPAC57A7.15C, SPOM_SPCC16C4.04

GO term: protein import into peroxisome matrix
The import of proteins into the peroxisomal matrix. A peroxisome targeting signal (PTS) binds to a soluble receptor protein in the cytosol, and the resulting complex then binds to a receptor protein in the peroxisome membrane and is imported. The cargo protein is then released into the peroxisome matrix.
Identifier: GO:0016558
Synonyms: peroxisome matrix protein import; protein transport to peroxisome matrix
Parent terms: is a peroxisomal membrane transport; is a protein transmembrane import into intracellular organelle; is a protein localization to peroxisome; is a establishment of protein localization to peroxisome
Child terms with annotated genes: protein import into peroxisome matrix, docking (3); protein import into peroxisome matrix, translocation (1); protein import into peroxisome matrix, receptor recycling (3)
